Organism: Xenopus tropicalis
Source: Gene Ontology annotations
Aspect: biological process
Evidence codes: IBA biological aspect of ancestor

Genes annotated directly: involved in, IBA (5):
LOC108648819, LOC100485144, parp14, LOC101731378, parp14.2

GO term: negative regulation of type II interferon-mediated signaling pathway
Any process that decreases the rate, frequency or extent of an interferon-gamma-mediated signaling pathway.
Identifier: GO:0060336
Synonyms: negative regulation of immune interferon-mediated signaling pathway; negative regulation of interferon-gamma-mediated signalling pathway
Parent terms: is a negative regulation of cytokine-mediated signaling pathway; is a negative regulation of response to type II interferon; is a regulation of type II interferon-mediated signaling pathway
Regulates: negatively regulates type II interferon-mediated signaling pathway
